# GATA1 (GATA binding protein 1)

Organism: Homo sapiens
Source: ChEA3 tissue library, breast
Content: genes co-expressed with the factor in samples of this tissue

Co-expressed genes (300):
GRAP2, NFE2, CMTM5, MPIG6B, ALOX12, PTCRA, TREML1, ACRBP, LY6G6F, P2RX1, MPP1, CXCR2P1, CLEC1B, GFI1B, PF4, SELP, HBQ1, BIN2, GP1BA, SNCA, EFHC2, AL078584.1, SLFN14, GP6, TM6SF1,
RP3-370M22.8, DAPP1, P2RY12, TUBB1, RGS18, RP11-1180F24.1, SH3BGRL2, RAB37, CFAP161, BEND2, NAT8B, TMEM140, AC007906.1, NT5C3A, PPBP, TRPC2, PTGS1, GP9, LY6G6D, PTP4A2P2, ACCSL, LIMS1, XK, PIP4P2, TAL1,
SMIM5, PPBPP2, HEMGN, ENKUR, TNFSF4, GUCY1B1, MARCHF2, RGS10, SPX, TRIM40, XXBAC-BPG32J3.20, CAVIN2, GLYATL1P1, F13A1, RUFY1, RP11-578F21.9, GNG11, FRMD3, RRM2P3, DAMA-236L13.19, MPL, SNAP23, CCT6A2P, NT5M, NRGN,
CCDC175, RGS6, MORC1, CABP5, KIF28P, RP11-142C4.5, MEIS1, LGALSL, AQP10, CMTM2, PIP4K2A, GNG8, SUCNR1, ARMC3, GLYATL1P2, MLH3, BANK1, LSMEM1, MAP3K7CL, MTRNR2L7, ASS1P1, DDX11L10, TLK1, LYPLAL1, ANKRD55,
WHAMMP2, SCFD2, FAM81B, ITGB3, NPPA, ANKDD1B, MCEMP1, SCGB1C1, AC093616.4, AC006116.27, ZNF271P, OST4, DDX11L9, CTD-3214H19.16, OR2B6, PXT1, PKHD1L1, MFSD2B, HACD4, TBXAS1, DDX11L2, ZMYND12, SAXO6, RAB33A, GNAZ,
TRBV5-4, ICAM2, DNM3, NCBP2L, PPP1R2P1, PLEKHA8P1, TRIM58, SLC9A9, SMOX, PF4V1, KIF2A, GGTA1P, ELOVL7, OR2B2, AGBL5, CPNE5, MMRN1, ERLN, RP11-142C4.4, H2AC6, MED12L, TSPAN33, CNST, GP5, CARD16,
GSTA6P, FKBP1B, TBPL1, RP11-798K23.5, EGF, VN1R110P, TRBV28, CCT6A3P, CGRRF1, NCOA4, SCGB1C2, LY6G6E, PRR29, LIMS3, NIPSNAP3B, MAX, TRBV7-5, SPANXN4, PRUNE1, PDE6H, FERMT3, PSTPIP2, MFAP3L, ZNF438, RP11-550F7.1,
BBOF1, PADI4, E2F6P4, GCSAML, DMTN, TLR5, VSIG2, PGBD4P1, CLEC12A, SKAP2, CCL5, H1-6, NT5C3AP1, RAB4A, SMPD4P1, FAXDC2, RP5-1055C14.6, PGRMC1, BTK, CETP, GMPR, TRIM10, SNRPN, HEXIM2, FAM30B,
STON2, ARHGAP6, MYCT1, CTD-3092A11.3, C11orf21, H3C10, RARRES2P4, ARL15, RP11-578C11.2, NEXN, ARHGAP18, LOC100421166, RSPH14, MFNG, GAS2, DYNLT5, TTC33, TSPAN2, PAIP2, TZMP1, MFSD1, LIPC, HGD, RSU1, THEM5,
LPAR5, ATL1, FO538757.2, CRBN, NPL, PARVB, RNF212B, LEPROT, TRAPPC3L, BMP6, STMP1, PLEK, MAPRE2, ZGLP1, XPNPEP1, TP53TG3D, RD3L, SWI5, FTH1P11, P2RY1, AKAP19, VEPH1, TMEM185A, DOK2, FCER1G,
H3P16, GPR55, PRIMPOL, AC006116.22, RPL23AP49, DRC7, CETN4P, CTD-3092A11.1, CDH20, PLA2G12A, RPL37AP1, B2M, CRYM, MNDA, SSX2IP, AF146191.1, CD244, MMD, MTFR1L, PDZK1IP1, H2BC16P, CD226, EFCAB13, RIOK3, PTGES3L-AARSD1,
OR2W3, PCYT1B, GET1, SNN, GPSM3, CKLF-CMTM1, FAM30C, PCGF5, SLC35D3, PIP5K1B, RP11-632K20.2, LAMP5, HTR2A, RP11-719K4.7, BEX3, SUSD1, CR1L, DCLRE1A, RFESD, RHOBTB1, ADGRE1, ZNF185, TXNL4B, PVALB, FYB1
